Poisoning Syndrome
Homo sapiens, Harmonizome dataset DisGeNET Gene-Disease Associations

Link: https://www.disgenet.org/browser/0/1/0/C0302332
Set type: disease
Association: gene-disease associations curated from genetic association studies
Measurement: genetic association by data aggregation from genome-wide association and other genetic association studies

Genes (14):
ACHE APOE ATOX1 ATP7A ATP7B CCL16 COMMD1 ESD GSTK1 HFE PRL SLC31A1 SLC31A2 SLCO6A1
